Aeromonas veronii: curated Gene Ontology annotations
Source: UniProt-GOA
Evidence codes: EXP inferred from experiment; IDA direct assay

symbiont-mediated perturbation of host phagocytosis (biological process, GO:0052067)
- A0FKE5 (Virulence factor YopE GAP domain-containing protein): involved in, EXP PMID:17582731; involved in, EXP PMID:17644303

ATP hydrolysis activity (molecular function, GO:0016887)
- traE (CagE TrbE VirB component of type IV transporter system central domain-containing protein): enables, IDA PMID:20144229

extracellular region (cellular component, GO:0005576)
- befA (Beta cell expansion factor A): located in, EXP PMID:27960075

host cellular component (cellular component, GO:0018995)
- befA: located in, EXP PMID:36240759
